Organism: Homo sapiens
Source: Probes & Drugs

Targets (7):
- ALDH1A1 (aldehyde dehydrogenase 1 family member A1): biochemical pActivity 4.5
- GAA (alpha glucosidase): biochemical pActivity 4.6
- HPGD (15-hydroxyprostaglandin dehydrogenase): biochemical pActivity 4.6
- KDM4E (lysine demethylase 4E): biochemical pActivity 5.05
- KMT2A (lysine methyltransferase 2A): biochemical pActivity 4.9
- MEN1 (menin 1): biochemical pActivity 4.9
- TGR: biochemical pActivity 6.1

Compound: PD229263
